Relations of Homo sapiens BPY2 in curated interaction databases, through Pathway Commons

BPY2 interacts with MAP1S (IntAct/BioGRID) [PMID 14627543]; MERTK (HPRD) [PMID 14627543]; PPIA (IntAct/BioGRID) [PMID 30021884]; UBE3A (BioGRID/HPRD) [PMID 12207887].